regulation of programmed necrotic cell death
Gallus gallus, Gene Ontology annotations

Any process that modulates the frequency, rate or extent of programmed necrotic cell death.

Identifier: GO:0062098
Parent terms: is a regulation of programmed cell death
Regulates: regulates programmed necrotic cell death
Child terms with annotated genes: regulation of necroptotic process (10); negative regulation of programmed necrotic cell death (6); positive regulation of programmed necrotic cell death (1)
Aspect: biological process
Evidence codes: IEA electronic annotation

Genes annotated directly (1):
- ASAH1 (N-acylsphingosine amidohydrolase (acid ceramidase) 1): involved in, IEA

Further genes annotated to more specific terms (10):
- CFLAR (CASP8 and FADD like apoptosis regulator)
- CASP6 (caspase 6)
- CAV1 (caveolin 1)
- MUTYH (mutY DNA glycosylase)
- ADPRHL2 (ADP-ribosylhydrolase like 2)
- CYLD (CYLD lysine 63 deubiquitinase)
- SPATA2 (spermatogenesis associated 2)
- CASP8 (caspase 8)
- YBX3 (Y-box binding protein 3)
- BIRC2 (baculoviral IAP repeat containing 2)
